Organism: Mus musculus
Source: miEAA, miRTarBase mature

microRNAs (5):
- mmu-miR-3470a
- mmu-miR-5125
- mmu-miR-3110-5p
- mmu-miR-1964-5p
- mmu-miR-129-5p

microRNA set: Lrrc8e
